Organism: Sus scrofa
Source: Gene Ontology annotations
Aspect: molecular function
Evidence codes: IBA biological aspect of ancestor; IEA electronic annotation; ISS sequence or structural similarity

Genes annotated directly (3):
- PFKL (phosphofructokinase, liver type): enables, IEA; IBA
- PFKM (phosphofructokinase, muscle): enables, IEA; IBA; ISS
- PFKP (phosphofructokinase, platelet): enables, IEA; IBA

GO term: 6-phosphofructokinase activity
Catalysis of the reaction: ATP + D-fructose-6-phosphate = ADP + D-fructose 1,6-bisphosphate.
Identifier: GO:0003872
Synonyms: 6-phosphofructokinase reduction
Parent terms: is a phosphofructokinase activity
